Organism: Homo sapiens
Source: Enrichr library Rare Diseases AutoRIF ARCHS4 Predictions
Set type: genes associated with a disease
Resource: https://amp.pharm.mssm.edu/geneshot/

Genes (200):
TAOK2 HTT ASXL1 EHBP1L1 MYBBP1A MED12 SF3A2 HIRA TMEM63B ARFGAP1 SMG5 CNOT3 KHSRP USP19 FBRSL1 KMT2B URB1 SEC16A ANKRD52 PTPN23 TRAPPC10 SUPT6H NOC2L PTBP1 EIF3B
PBX2 PHRF1 PSMD3 ABL1 SMPD4 PABPC4 ZNF865 HUWE1 SF1 PRPF19 SNRNP200 PI4KA CLCN7 SRRM2 DENND4B POM121C ZSWIM8 ANAPC2 SYMPK GTF3C1 WASH5P ZDHHC8 ARHGEF2 BLTP2 AKT1
PPP6R1 TMEM63A ZNF777 MTOR DGCR8 BRD2 ERF KDM2A PKD1P1 GANAB MED15 DCAF15 ATG2A DNM2 HCFC1 NELFB MDC1 FURIN BAG6 TMEM259 INTS1 CMTR1 CHERP ZMIZ2 NPLOC4
WDR81 UBTF PLEKHM2 PPIL2 MCM3AP U2AF2 POM121 NUP153 POLRMT DIAPH1 RP11-1212A22.1 DVL3 TRIM28 CSNK1G2 MAN2C1 RUSF1 AKT1S1 SNRNP70 EP400 STRN4 CICP14 SUPT5H ZDHHC5 UBR4 DHX38
DHX37 SRCAP RNF40 ZNF592 HNRNPUL1 NUP210 ZNF316 PRPF8 CPSF1 PIEZO1 ADAMTSL4 RPTOR BAZ2A MLLT6 PRRC2A NUMA1 NEURL4 SETD1A PHF19 ILRUN LONP1 PPP6R2 RTEL1 PCNX3 PRR12
UPF1 RAI1 VARS1 FBRS SLC12A4 CLASRP PPP1R12C SCRIB PRAME INCENP GBF1 DVL1 DUS1L HMGXB3 CAPN15 SENP3 PRKACA GCN1 ATXN2L MYO18A GATAD2A EEF2 KIF1C MICAL3 LENG8
ZNF768 PICALM CLUH MOGS WNK1 NUP214 RP11-958N24.1 ATP2A2 POLR2A CIZ1 LDB1 OGDH CNOT1 CABIN1 TRRAP MAZ FHOD1 ZNF598 EIF4G1 RANGAP1 REXO1 CARM1 XAB2 CPSF7 WDTC1
ZC3H7B SP1 MFN2 NOP9 SBF1 NCOR2 INPPL1 GAK SLC4A2 REPIN1 CIC SKI ILF3 AGPAT3 DOT1L KDM5C TPCN1 CEP85 DIDO1 SCAF1 ACIN1 MED25 MINK1 HNRNPL AP3D1

Gene list: Conotruncal heart malformations
